GO term: negative regulation of nitric oxide-cGMP mediated signal transduction
Species: Gallus gallus
Database: Gene Ontology annotations
Description: Any process that decreases the rate, frequency or extent of nitric oxide-cGMP mediated signal transduction.
Identifier: GO:0141151
Parent terms: is a regulation of nitric oxide-cGMP mediated signal transduction; is a negative regulation of intracellular signal transduction
Regulates: negatively regulates nitric oxide-cGMP-mediated signaling
Aspect: biological process
Evidence codes: IEA electronic annotation

Genes annotated directly (2):
- NOS3 (nitric oxide synthase 3): involved in, IEA
- THBS1 (thrombospondin 1): involved in, IEA
